Organism: Homo sapiens
Source: Harmonizome dataset TargetScan Predicted Nonconserved microRNA Targets
Set type: microRNA
Association: target gene-microRNA associations predicted using nonconserved miRNA seed sequences
Measurement: association by computational motif search

Genes (177):
AIPL1 RAB34 SDC2 OLFML2A HS3ST3A1 GALK2 TBC1D2B HARS2 DCANP1 LARS1 YWHAE DDX31 LIPH BLK BBS1 LMNA FZR1 PCSK9 FAM90A7 CAPNS1 CMIP FAM169BP FAM90A1 SPIRE2 HRH3
GRINA POLE CBFA2T3 PTCH1 P2RX1 TCF7L1 MLLT3 GALNT10 DHX37 SLC43A2 NR2E1 BAIAP3 MRPS27 SHPK CDIP1 MYBPC3 C19orf44 SLC18B1 QSOX2 EFHD1 C10orf71 LAS1L G6PD LRRFIP1 TIMM22
SIRT5 GPKOW WDR20 TMC7 ABCD1 ZNF467 EEF2K FRAT2 TTYH3 RIN3 CUX2 NCKAP5L STOML3 BRWD1 KCTD2 NRGN SRGAP2 HOXB5 SLC38A7 ANAPC2 ADAT3 MRGBP INO80E TRIM62 LMF2
CABP1 CFAP410 CATSPERZ TCAIM HNF1A FEM1A MCAM FLAD1 EPB41L3 C1QL1 FAM234A CBX2 DZIP1 PRICKLE2 RAB35 RYK SLC35F2 RAB1B BLOC1S2 RNF216 TXNRD1 IL6R TEKT4P2 SKI HEMK2
TRIOBP MED20 XKR4 SLCO3A1 FMNL3 ZIC4 ZAR1 FBXO45 PPP1R3D NAV2 SDK2 KHSRP TFAP4 MYL6 FLYWCH1 ADA2 CBX6 DDTL GRHPR HLCS BAIAP2L2 SRPK3 GRB2 LYPD3 LGALS9B
COL4A3 TPX2 LGALS9C E2F1 GNA12 TMEM61 GIGYF1 RGS10 NEK2 TCF3 ETV5 CPOX VPS36 UQCR11 SIM1 ACAP3 GATA5 ADGRG3 LSM11 CFAP44 JPT2 HMBOX1 JPH2 FXYD5 MICB
EDA AP2S1 LPAR5 HSBP1L1 PRRG2 COLGALT1 SCNN1G GAMT LYN TTC39C TMEM52B FAM78A IGF2 INF2 MMP2 HSD17B13 FOXO1 CENPB RAB39A SLC8A3 AHCYL2 NIBAN2 PDXP ARHGAP18 NSD3
TXNDC5 MILR1

Gene set: hsa-miR-564
microRNA 564. microRNAs (miRNAs) are short (20-24 nt) non-coding RNAs that are involved in post-transcriptional regulation of gene expression in multicellular organisms by affecting both the stability and translation of mRNAs. miRNAs are transcribed by RNA polymerase II as part of capped and polyadenylated primary transcripts (pri-miRNAs) that can be either protein-coding or non-coding. The primary transcript is cleaved by the Drosha ribonuclease III enzyme to produce an approximately 70-nt stem-loop precursor miRNA (pre-miRNA), which is further cleaved by the cytoplasmic Dicer ribonuclease to generate the mature miRNA and antisense miRNA star (miRNA*) products. The mature miRNA is incorporated into a RNA-induced silencing complex (RISC), which recognizes target mRNAs through imperfect base pairing with the miRNA and most commonly results in translational inhibition or destabilization of the target mRNA. The RefSeq represents the predicted microRNA stem-loop. [provided by RefSeq, Sep 2009] (NCBI Entrez Gene Database, 693149)
Link: http://www.targetscan.org/cgi-bin/targetscan/vert_70/targetscan.cgi?mirg=hsa-miR-564
